Organism: Rattus norvegicus
Source: Gene Ontology annotations
Aspect: cellular component
Evidence codes: IBA biological aspect of ancestor; IEA electronic annotation; ISO sequence orthology; ISS sequence or structural similarity

Genes annotated directly (13):
- Nop58 (NOP58 ribonucleoprotein): part of, IEA; ISS; IBA; ISO
- Utp23: part of, IEA
- Utp14a: part of, IEA
- Tbl3 (transducin (beta)-like 3): part of, IEA; ISS; ISO
- Nop14 (NOP14 nucleolar protein): part of, IEA; IBA
- Imp4 (IMP U3 small nucleolar ribonucleoprotein 4): part of, ISS; IBA; IEA; ISO
- Utp15: part of, ISS; IEA; ISO
- Fcf1 (Fcf1 rRNA-processing protein): part of, IEA; IBA; ISO
- Utp11: part of, IEA; ISS; IBA; ISO
- Wdr36 (WD repeat domain 36): part of, IEA; IBA; ISO
- Nop56 (NOP56 ribonucleoprotein): part of, IEA; IBA; ISO
- LOC102551819 (U3 small nucleolar RNA-associated protein 14 homolog B-like): part of, IEA; IBA
- Fsaf1: part of, ISS; IEA; ISO

Genes annotated directly: part of, ISS; IBA; ISO (5):
Rps13, Snu13, Rps7, Fbl, Utp3

Genes annotated directly: part of, IBA (8):
- Fbll1 (fibrillarin like rRNA 2'-O-methyltransferase 1)
- Snu13l1 (small nuclear ribonucleoprotein 13 like 1)
- Utp25
- Dcaf13 (DDB1 and CUL4 associated factor 13)
- Nol10 (nucleolar protein 10)
- Pdcd11 (programmed cell death 11)
- Rps13l1 (ribosomal protein S13 like 1)
- Noc4l (nucleolar complex associated 4 homolog)

Genes annotated directly: part of, ISO (10):
Dhx37, Krr1, Xrcc5, Rps9l1, Ngdn, Imp3, Prkdc, Utp4, LOC120097492, Rcl1

Genes annotated directly: part of, IBA; IEA; ISO (8):
Wdr3, Utp18, Emg1, Pwp2, Rrp9, Utp20, Bms1, Nat10

Genes annotated directly: part of, IBA; ISO (5):
- Aatf (apoptosis antagonizing transcription factor)
- Heatr1 (HEAT repeat containing 1)
- Mphosph10 (M-phase phosphoprotein 10)
- Nol6 (nucleolar protein 6)
- Utp6

Genes annotated directly: part of, IEA; ISO (9):
Dimt1 Dnttip2 Exosc10 Nol7 Rps19bp1 Rrp7a Wdr43 Wdr46 Wdr75

Genes annotated directly: part of, ISS; ISO (26):
- Rps12l12 (ribosomal protein S12-like 12)
- Rps9 (ribosomal protein S9)
- Rps15a (ribosomal protein S15a)
- Rps17 (ribosomal protein S17)
- Rps27 (ribosomal protein S27)
- Rps4x (ribosomal protein S4, X-linked)
- Rps12 (ribosomal protein S12)
- Rps19 (ribosomal protein S19)
- Rps3a (ribosomal protein S3a)
- Rps12l1 (ribosomal protein S12 like 1)
- Rps12l8 (ribosomal protein S12 like 8)
- Rps6 (ribosomal protein S6)
- Rps11 (ribosomal protein S11)
- Rps12l7 (ribosomal protein S12-like 7)
- Rps23 (ribosomal protein S23)
- Rps16 (ribosomal protein S16)
- LOC120100003 (40S ribosomal protein S12-like)
- LOC100364427 (ribosomal protein S12-like)
- Rps28 (ribosomal protein S28)
- Rps5 (ribosomal protein S5)
- Rps24 (ribosomal protein S24)
- Rps27a (ribosomal protein S27a)
- Rps14 (ribosomal protein S14)
- Rps12l2 (ribosomal protein S12-like 2)
- Rps8 (ribosomal protein S8)
- Pno1 (partner of NOB1 homolog)

GO term: small-subunit processome
A large ribonucleoprotein complex that is an early preribosomal complex. In S. cerevisiae, it has a size of 80S and consists of the 35S pre-rRNA, early-associating ribosomal proteins most of which are part of the small ribosomal subunit, the U3 snoRNA and associated proteins.
Identifier: GO:0032040
Synonyms: small subunit processome; SSU processome
Parent terms: is a preribosome; is a nuclear protein-containing complex; part of nucleolus
